Leucyl-cysteinyl aminopeptidase (LNPEP)
Therapeutic Target Database, patented-recorded target

Gene: LNPEP
Synonyms: Placental leucine aminopeptidase; P-LAP; Oxytocinase; OTase; Leucyl-cystinyl aminopeptidase; Insulin-responsive aminopeptidase; Insulin-regulated membrane aminopeptidase; IRAP; Cystinyl aminopeptidase
Class: Peptidase
EC number: EC 3.4.11.3
Function: Degrades peptide hormones such as oxytocin, vasopressin and angiotensin III, and plays a role in maintaining homeostasis during pregnancy. May be involved in the inactivation of neuronal peptides in the brain. Cleaves Met-enkephalin and dynorphin. Binds angiotensin IV and may be the angiotensin IV receptor in the brain. Release of an N-terminal amino acid, cleaves before cysteine, leucine as well as other amino acids.

Drugs by highest clinical status
Patented: US10059720, Example 80 (inhibitor); US10059720, Example 82 (inhibitor); US10059720, Example 84 (inhibitor); US10023583, Example 5 (inhibitor); US10023583, Example 24 (inhibitor); US10023583, Example 13 (inhibitor); US10023583, Example 8 (inhibitor)
Investigative: inhibitor 19 (inhibitor); PMID23916253C17 (inhibitor)
